negative regulation of lipid storage
Caenorhabditis elegans, Gene Ontology annotations

Any process that decreases the rate, frequency or extent of lipid storage. Lipid storage is the accumulation and maintenance in cells or tissues of lipids, compounds soluble in organic solvents but insoluble or sparingly soluble in aqueous solvents. Lipid reserves can be accumulated during early developmental stages for mobilization and utilization at later stages of development.

Identifier: GO:0010888
Parent terms: is a regulation of lipid storage; is a negative regulation of cellular process; is a negative regulation of lipid localization
Regulates: negatively regulates lipid storage
Aspect: biological process
Evidence codes: IMP mutant phenotype

Genes annotated directly (5):
- daf-2 (Insulin-like receptor subunit beta;Protein kinase domain-containing protein;receptor protein-tyrosine kinase): involved in, IMP PMID:21531333
- daf-22 (Non-specific lipid-transfer protein-like 2): involved in, IMP (occurs in intestine) PMID:19496754
- dhs-28 (Ketoreductase domain-containing protein): involved in, IMP (occurs in intestine) PMID:19496754
- sams-1 (putative S-adenosylmethionine synthase 1): involved in, IMP PMID:24510589
- zfh-2 (Zinc Finger and Homeobox;Zinc finger homeobox protein 4;Zinc finger protein): involved in, IMP PMID:34492009
